Organism: Mus musculus
Source: RegNetwork

Targets (38):
- A430106F12Rik (RIKEN cDNA A430106F12 gene)
- A930005N03Rik (RIKEN cDNA A930005N03 gene)
- Adam19 (ADAM metallopeptidase domain 19)
- Ankrd1 (ankyrin repeat domain 1)
- Ass1 (argininosuccinate synthetase 1)
- Ccl2 (C-C motif chemokine ligand 2)
- Ccl7 (C-C motif chemokine ligand 7)
- Cnn1 (calponin 1)
- Cxcl10 (C-X-C motif chemokine ligand 10)
- Eef1b2 (eukaryotic translation elongation factor 1 beta 2)
- Elmo2 (engulfment and cell motility 2)
- Fzd2 (frizzled class receptor 2)
- Gas1 (growth arrest specific 1)
- Gmnn (geminin)
- Hes2 (hes family bHLH transcription factor 2)
- Il1r2 (interleukin 1 receptor, type II)
- Jun (Jun proto-oncogene, AP-1 transcription factor subunit)
- Krt19 (keratin 19)
- Ly6a (lymphocyte antigen 6 family member A)
- Ly6c1 (lymphocyte antigen 6 family member C1)
- Ly6f (lymphocyte antigen 6 family member F)
- Msln (mesothelin)
- Ncam1 (neural cell adhesion molecule 1)
- Nqo1 (NAD(P)H dehydrogenase, quinone 1)
- Pcna (proliferating cell nuclear antigen)
- Plagl1 (pleiomorphic adenoma gene-like 1)
- Pmp22 (peripheral myelin protein 22)
- Pou6f1 (POU domain, class 6, transcription factor 1)
- Pxmp2 (peroxisomal membrane protein 2)
- Serpinf1 (serine (or cysteine) peptidase inhibitor, clade F, member 1)
- Sgpp1 (sphingosine-1-phosphate phosphatase 1)
- Slc16a4 (solute carrier family 16 (monocarboxylic acid transporters), member 4)
- Smad1 (SMAD family member 1)
- Spp1 (secreted phosphoprotein 1)
- Srd5a2 (steroid 5 alpha-reductase 2)
- Tagln (transgelin)
- Tubb5 (tubulin, beta 5 class I)
- Zfp804a (zinc finger protein 804A)

Regulator: Hoxc8 (homeobox C8)
